GO term: membrane-enclosed lumen
Species: Caenorhabditis elegans
Database: Gene Ontology annotations
Description: The enclosed volume within a sealed membrane or between two sealed membranes. Encompasses the volume enclosed by the membranes of a particular organelle, e.g. endoplasmic reticulum lumen, or the space between the two lipid bilayers of a double membrane surrounding an organelle, e.g. nuclear envelope lumen.
Identifier: GO:0031974
Parent terms: is a cellular anatomical structure
Child terms with annotated genes: organelle lumen (850)
Aspect: cellular component
Further genes annotated only to more specific terms: 850
Evidence codes: IDA direct assay

Genes annotated directly (1):
- erm-1 (Moesin/ezrin/radixin homolog 1): located in, IDA PMID:15177034
